# protein export from nucleus (GO:0006611)

Organism: Danio rerio
Source: FishEnrichr library GO Biological Process GeneRIF
Set type: genes linked to the term through PubMed papers that mention both

Genes (9):
mkks, sox2, nup62l, 192346, rangrf, ghrb, ghra, smarcc1a, gata5
